Organism: Saccharomyces cerevisiae S288C
Source: Gene Ontology annotations
Aspect: molecular function
Evidence codes: IDA direct assay; NAS non-traceable author statement

Genes annotated directly (1):
- SPT15 (TATA-binding protein): enables, IDA PMID:8662956

Complexes and other annotated entities (1):
- General transcription factor TFIIIC complex: enables, NAS PMID:9418847

Further genes annotated to more specific terms (9):
- TFC4 (transcription factor TFIIIC subunit TFC4)
- PZF1 (Pzf1p)
- BDP1 (transcription factor TFIIIB subunit BDP1)
- TFC7 (transcription factor TFIIIC subunit TFC7)
- TFC8 (transcription factor TFIIIC subunit TFC8)
- TFC1 (transcription factor TFIIIC subunit TFC1)
- TFC3 (transcription factor TFIIIC subunit TFC3)
- TFC6 (transcription factor TFIIIC subunit TFC6)
- BRF1 (transcription factor TFIIIB subunit BRF1)

GO term: RNA polymerase III transcription regulatory region sequence-specific DNA binding
Binding to a DNA region that controls the transcription of a gene by RNA polymerase III. Binding may occur as a sequence specific interaction or as an interaction observed only once a factor has been recruited to the DNA by other factors.
Identifier: GO:0001016
Parent terms: is a transcription cis-regulatory region binding
Child terms with annotated genes: RNA polymerase III cis-regulatory region sequence-specific DNA binding (9)
